# rRNA metabolic process (GO:0016072)

Organism: Caenorhabditis elegans
Source: WormEnrichr library GO Biological Process 2018
Set type: genes annotated to a Gene Ontology biological process

Genes (25):
- byn-1 (Cell adhesion protein byn-1)
- C18A3.3 (putative rRNA-processing protein EBP2 homolog)
- C48B6.2 (U3 small nucleolar ribonucleoprotein imp3)
- crn-5 (Exosome complex component RRP46 homolog)
- dao-5 (Nucleolar protein dao-5)
- ddx-15 (Pre-mRNA-splicing factor ATP-dependent RNA helicase ddx-15;RNA helicase)
- dis-3 (putative exosome complex exonuclease RRP44)
- disl-2 (DIS3-like exonuclease 2)
- exos-4.1 (Putative exosome complex component RRP41)
- exos-4.2 (Exoribonuclease phosphorolytic domain-containing protein)
- exos-7 (Ribosomal RNA-processing protein 42)
- exos-8 (Ribosomal RNA-processing protein 43)
- exos-9 (Exosome complex component RRP45)
- F10E7.5 (Ribosome assembly factor mrt4)
- F44G4.1 (Brix domain-containing protein F44G4.1)
- F55F10.1 (Midasin;VWFA domain-containing protein)
- nol-6 (Nucleolar protein 6)
- nol-9 (Polynucleotide 5'-hydroxyl-kinase nol-9)
- popl-4 (Ribonuclease P protein subunit p29)
- pro-1 (Pre-rRNA-processing protein pro-1)
- rps-7 (Small ribosomal subunit protein eS7)
- rrp-1 (Ribosomal RNA processing protein 1 homolog)
- Y45F10D.7 (Small-subunit processome Utp21 domain-containing protein)
- ZC434.4 (Ribosomal RNA-processing protein 7 homolog)
- ZK795.3 (Brix domain-containing protein ZK795.3)
